GO term: vestibular receptor cell stereocilium organization
Species: Sus scrofa
Database: Gene Ontology annotations
Description: A process that is carried out at the cellular level which results in the assembly, arrangement of constituent parts, or disassembly of a stereocilium. A stereocilium is an actin-based protrusion from the apical surface of vestibular hair cells.
Identifier: GO:0060121
Synonyms: vestibular hair cell stereocilium organization; vestibular receptor cell stereocilium organisation
Parent terms: is a inner ear receptor cell stereocilium organization; is a neuron projection organization; part of vestibular receptor cell morphogenesis
Aspect: biological process
Evidence codes: IEA electronic annotation

Genes annotated directly (1):
- PLS1 (plastin 1): involved in, IEA
